# GO0048536 spleen development

Organism: Mus musculus
Source: miEAA, miRWalk GO mature

microRNAs (33):
mmu-let-7b-5p mmu-miR-106b-5p mmu-miR-10a-5p mmu-miR-124-3p mmu-miR-136-5p mmu-miR-146a-5p mmu-miR-155-5p mmu-miR-15a-5p mmu-miR-16-5p mmu-miR-17-5p mmu-miR-181a-1-3p mmu-miR-181a-5p mmu-miR-190a-5p mmu-miR-195a-5p mmu-miR-210-3p mmu-miR-21a-5p mmu-miR-221-3p mmu-miR-24-3p mmu-miR-26a-5p mmu-miR-29b-3p mmu-miR-30e-5p mmu-miR-31-5p mmu-miR-340-5p mmu-miR-34a-5p mmu-miR-34c-5p
mmu-miR-375-3p mmu-miR-425-5p mmu-miR-449a-5p mmu-miR-495-3p mmu-miR-497a-5p mmu-miR-503-5p mmu-miR-541-5p mmu-miR-7b-5p
